Organism: Caenorhabditis elegans
Source: Gene Ontology annotations
Aspect: biological process
Evidence codes: IEA electronic annotation; IMP mutant phenotype; TAS traceable author statement

Genes annotated directly (3):
- R144.13 (Coenzyme Q-binding protein COQ10 START domain-containing protein): involved in, IEA
- nuo-1 (NADH dehydrogenase): involved in, IMP PMID:14662656
- clk-1 (NADPH-dependent 3-demethoxyubiquinone 3-hydroxylase, mitochondrial): involved in, TAS PMID:10202142

Further genes annotated to more specific terms (103):
- aco-2 (putative aconitate hydratase, mitochondrial)
- aldo-1 (Fructose-bisphosphate aldolase 1)
- aldo-2 (Fructose-bisphosphate aldolase 2)
- asg-1 (putative ATP synthase subunit g 1, mitochondrial)
- asg-2 (putative ATP synthase subunit g 2, mitochondrial)
- atp-2 (ATP synthase subunit beta, mitochondrial)
- atp-3 (Oligomycin sensitivity conferral protein)
- C14B9.10 (Complex III subunit 9)
- C16A3.5 (NADH dehydrogenase)
- C50D2.7 (putative ADP-dependent glucokinase)
- cox-4 (Cytochrome c oxidase subunit 4)
- cox-5A (Cytochrome c oxidase subunit 5A, mitochondrial)
- cox-5B (COX5B-domain-containing protein)
- cox-6A (Cytochrome c oxidase subunit 6A, mitochondrial)
- cox-7C (Cytochrome c oxidase polypeptide VIIc)
- ctc-1
- ctc-2
- ctc-3
- cts-1 (putative citrate synthase, mitochondrial)
- cyc-1 (Cytochrome c domain-containing protein)
- cyc-2.1 (Cytochrome c 2.1)
- cyc-2.2 (putative cytochrome c 2.2)
- CYTB (cytochrome b)
- dlat-1 (Dihydrolipoyllysine-residue acetyltransferase component of pyruvate dehydrogenase complex, mitochondrial)
- dlat-2 (2-oxoacid dehydrogenase acyltransferase catalytic domain-containing protein)
- dlst-1 (Dihydrolipoyllysine-residue succinyltransferase component of 2-oxoglutarate dehydrogenase complex, mitochondrial)
- enol-1 (Enolase)
- F45H10.2 (Cytochrome b-c1 complex subunit 8)
- fum-1 (putative fumarate hydratase, mitochondrial)
- gas-1 (putative NADH dehydrogenase)
- gpd-1 (Glyceraldehyde-3-phosphate dehydrogenase 1)
- gpd-2 (Glyceraldehyde-3-phosphate dehydrogenase 2)
- gpd-3 (Glyceraldehyde-3-phosphate dehydrogenase 3)
- gpd-4 (Glyceraldehyde-3-phosphate dehydrogenase 4)
- gpi-1 (Glucose-6-phosphate isomerase)
- hpo-18 (ATP synthase subunit epsilon, mitochondrial)
- hxk-1 (Phosphotransferase)
- hxk-2 (Phosphotransferase)
- hxk-3 (Phosphotransferase)
- idh-1 (Isocitrate dehydrogenase)
- idh-2 (Isocitrate dehydrogenase)
- idha-1 (putative isocitrate dehydrogenase)
- idhb-1 (putative isocitrate dehydrogenase)
- idhg-1 (Isocitrate dehydrogenase)
- idhg-2 (Isocitrate dehydrogenase)
- ipgm-1 (2,3-bisphosphoglycerate-independent phosphoglycerate mutase)
- isp-1 (Cytochrome b-c1 complex subunit Rieske, mitochondrial)
- let-721 (Electron transfer flavoprotein-ubiquinone oxidoreductase, mitochondrial)
- lpd-5 (NADH dehydrogenase)
- mdh-1 (Malate dehydrogenase, cytoplasmic)
- mdh-2 (Malate dehydrogenase, mitochondrial)
- mev-1 (Succinate dehydrogenase cytochrome b560 subunit, mitochondrial)
- ND1 (NADH dehydrogenase subunit 1)
- ND2 (NADH dehydrogenase subunit 2)
- ND3 (NADH dehydrogenase subunit 3)
- ND4 (NADH dehydrogenase subunit 4)
- ND5 (NADH dehydrogenase subunit 5)
- ND6 (NADH dehydrogenase subunit 6)
- ndfl-4
- ndua-1 (NADH dehydrogenase)
- ndua-13 (NADH dehydrogenase)
- ndua-2 (NADH dehydrogenase)
- ndua-5 (putative NADH dehydrogenase)
- ndua-7 (NADH dehydrogenase)
- ndua-8 (NADH dehydrogenase)
- ndub-2 (putative NADH dehydrogenase)
- ndub-3 (NADH dehydrogenase)
- ndub-6 (NADH dehydrogenase)
- nduc-2 (NADH dehydrogenase)
- nduf-2.2 (Complex I-49kD)
- nduf-5 (NADH dehydrogenase)
- nduf-6 (putative NADH dehydrogenase)
- nduf-7 (putative NADH dehydrogenase)
- ndus-8 (putative NADH dehydrogenase)
- nduv-2 (putative NADH dehydrogenase)
- nuo-2 (NADH dehydrogenase)
- nuo-3 (NADH dehydrogenase)
- nuo-4 (Deoxynucleoside kinase domain-containing protein;NADH dehydrogenase)
- nuo-5 (NADH-ubiquinone oxidoreductase 75 kDa subunit, mitochondrial)
- ogdh-1 (2-oxoglutarate dehydrogenase, mitochondrial;oxoglutarate dehydrogenase (succinyl-transferring))
- pdha-1 (Pyruvate dehydrogenase E1 component subunit alpha;putative pyruvate dehydrogenase E1 component subunit alpha, mitochondrial)
- pdhb-1 (Pyruvate dehydrogenase E1 component subunit beta, mitochondrial)
- pfk-1.1 (ATP-dependent 6-phosphofructokinase 1)
- pfk-1.2 (ATP-dependent 6-phosphofructokinase 2)
- pgk-1 (putative phosphoglycerate kinase)
- pyk-1 (Pyruvate kinase)
- pyk-2 (Pyruvate kinase)
- R04F11.2 (ATP synthase F(0) complex subunit e, mitochondrial)
- R07E4.3 (Cytochrome b-c1 complex subunit 8)
- R53.4 (Putative ATP synthase subunit f, mitochondrial)
- sdha-1 (Succinate dehydrogenase)
- sdha-2 (Succinate dehydrogenase)
- sdhb-1 (Succinate dehydrogenase)
- sdhd-1 (Putative succinate dehydrogenase)
- suca-1 (Succinate--CoA ligase)
- sucg-1 (Succinate--CoA ligase)
- sucl-1 (Succinate--CoA ligase)
- sucl-2 (Succinate--CoA ligase)
- T02H6.11 (Cytochrome b-c1 complex subunit 7)
- T27E9.2 (Cytochrome b-c1 complex subunit 6)
- tpi-1 (Triosephosphate isomerase)
- ucr-11 (Cytochrome b-c1 complex subunit 10)
- Y57A10A.29 (Succinate dehydrogenase assembly factor 2, mitochondrial)

GO term: cellular respiration
The enzymatic release of energy from inorganic and organic compounds (especially carbohydrates and fats) which either requires oxygen (aerobic respiration) or does not (anaerobic respiration).
Identifier: GO:0045333
Synonyms: oxidative metabolic process; oxidative metabolism
Parent terms: is a energy derivation by oxidation of organic compounds
Child terms with annotated genes: aerobic respiration (104); respiratory electron transport chain (57)
